Gene-disease associations from all sources, text mining included, DisGeNET
Organism: Homo sapiens
Each line gives the genes, then the name.

ABO -> Severe Epstein Barr virus infection
STAT1, FOXN1, FRAS1, IL10, STIM1 -> Severe T-cell immunodeficiency
DMD -> Severe [Duchenne] muscular dystrophy
CCR5, PER2 -> Severe acute respiratory infection
CAMK2A, CNR1, SLC6A4, LOC110806262 -> Severe alcohol dependence
ATRX, HBA1, HBA2 -> Severe alpha thalassemia
IL33, CHIT1 -> Severe asthma with fungal sensitisation
TRPV4 -> Severe carpal ossification delay
SGCA, DMD, UTRN -> Severe childhood autosomal recessive muscular dystrophy
CTPS1 -> Severe combined immunodeficiency due to CTPS1 deficiency
PRKDC, RAG2, DCLRE1C -> Severe combined immunodeficiency with low T- and B-cell numbers
JAK3, CORO1A -> Severe combined immunodeficiency with low or normal B-cell numbers
DCLRE1C, LIG4, PRKDC -> Severe combined immunodeficiency with sensitivity to ionizing radiation
ZAP70, RAG1, IL2, IL2RG, DCLRE1C -> Severe combined immunodeficiency, atypical
NHEJ1 -> Severe combined immunodeficiency, microcephaly, growth retardation, sensitivity to ionizing radiation syndrome
ALK, HLA-A -> Severe cutaneous adverse reactions (SMQ)
GUCA2B, GUCY2C, PRSS57 -> Severe dehydration
L2HGDH -> Severe demyelination of the white matter
DSG1, DSP, DSG1-AS1, GJA1 -> Severe dermatitis, multiple allergies, metabolic wasting syndrome
AHR -> Severe dry skin
RPE65 -> Severe early childhood onset retinal dystrophy
MFN2 -> Severe early-onset axonal neuropathy due to mitofusin 2 deficiency
RLIM -> Severe feeding problems
RARB -> Severe gastroesophageal reflux
COL1A1, COL1A2 -> Severe generalized osteoporosis
COL7A1 -> Severe generalized recessive dystrophic epidermolysis bullosa
USH2A, CHD7 -> Severe hearing loss
COX8A -> Severe hereditary factor VIII deficiency disease without inhibitor
POMGNT2, HYLS1 -> Severe hydrocephalus
LBR -> Severe hydrops fetalis
AP4B1, AP4M1, AP4S1, AP4E1, ATG9A -> Severe intellectual disability and progressive spastic paraplegia
HFE -> Severe left ventricular systolic dysfunction
COL2A1 -> Severe limb shortening
ECT -> Severe major depression
NFS1, LYRM4 -> Severe neonatal lactic acidosis due to NFS1-ISD11 complex deficiency
PDGFRB, PDR, ATP1A3, DPEP1, NELFE -> Severe nonproliferative diabetic retinopathy
CXCL8 -> Severe pediatric obstructive sleep apnea
DHCR7, EPM2A, CERKL, NHLRC1 -> Severe photosensitivity
COL2A1, FGFR3, INPPL1, PCYT1A, PAM16 -> Severe platyspondyly
DYRK1A, MTOR, PTCH1, LAMA1 -> Severe receptive language delay
